Organism: Xenopus tropicalis
Source: Gene Ontology annotations
Aspect: molecular function
Evidence codes: IBA biological aspect of ancestor; IEA electronic annotation

Genes annotated directly (2):
- etf1 (eukaryotic translation termination factor 1): enables, IBA
- mtrf1l (mitochondrial translational release factor 1 like): enables, IEA

GO term: translation release factor activity, codon specific
A translation release factor that is specific for one or more particular termination codons; acts at the ribosomal A-site and require polypeptidyl-tRNA at the P-site.
Identifier: GO:0016149
Parent terms: is a translation release factor activity
